# BIOCARTA_PKC_PATHWAY

Organism: Mus musculus
Source: MSigDB 2026.2.Mm, BioCarta pathways

Activation of PKC through G protein coupled receptor

Members (7):
- Nfkb1 (nuclear factor of kappa light polypeptide gene enhancer in B cells 1, p105)
- Nfkbia (nuclear factor of kappa light polypeptide gene enhancer in B cells inhibitor, alpha)
- Rela (Rela proto-oncogene, NFKB subunit)
- Prkcb (protein kinase C, beta)
- Prkca (protein kinase C, alpha)
- Plcb1 (phospholipase C, beta 1)
- Gnaq (guanine nucleotide binding protein, alpha q polypeptide)
